CD4+ T cell, Liver
Mus musculus, CellMarker 2.0

Cell Ontology: CL:0000624
Papers: The migratory behavior of murine CD4+ cells of memory phenotype. European journal of immunology 1997 (PMID 9341763)
Tissue: Liver
Condition: normal

Marker genes (3):
- Cd44 (CD44 antigen): experiment (PMID 9341763)
- CD45RB: experiment (PMID 9341763)
- Sell (selectin, lymphocyte): reported as L-selectin; experiment (PMID 9341763)
